Organism: Homo sapiens
Source: Gene Ontology annotations
Aspect: biological process
Evidence codes: IDA direct assay; ISS sequence or structural similarity

Genes annotated directly (3):
- INHBA (inhibin subunit beta A): involved in, IDA PMID:25804741
- SHANK3 (SH3 and multiple ankyrin repeat domains 3): involved in, ISS
- ZSWIM6 (zinc finger SWIM-type containing 6): involved in, ISS

GO term: striatal medium spiny neuron differentiation
The process in which a relatively unspecialized cell acquires specialized features of a medium spiny neuron residing in the striatum.
Identifier: GO:0021773
Synonyms: medium-sized spiny neuron differentiation; striatal MSN differentiation
Parent terms: is a forebrain neuron differentiation; is a GABAergic neuron differentiation; part of striatum development
